Organism: Rattus norvegicus
Source: miEAA, GO Annotations indirect mature

microRNAs (2):
- rno-miR-195-5p
- rno-miR-30a-5p

microRNA set: low-density lipoprotein particle receptor binding (GO:0050750)
